# mitochondrial ribosome

Organism: Arabidopsis thaliana
Source: Gene Ontology annotations
Aspect: cellular component
Evidence codes: IDA direct assay; IEA electronic annotation

A ribosome found in the mitochondrion of a eukaryotic cell; contains a characteristic set of proteins distinct from those of cytosolic ribosomes.

Genes annotated directly (2):
- AT1G07830 (ribosomal protein L29 family protein): located in, IEA
- AT3G15590 (Tetratricopeptide repeat (TPR)-like superfamily protein): is active in, IDA PMID:35864185

Further genes annotated to more specific terms (31):
- AT1G29070 (Ribosomal protein L34)
- AT1G77750 (Ribosomal protein S13/S18 family)
- AT2G07696 (Ribosomal protein S7p/S5e family protein)
- AT2G07715 (Nucleic acid-binding, OB-fold-like protein)
- AT2G07725 (Ribosomal L5P family protein)
- AT2G28815 (50S ribosomal protein L16)
- AT2G44065 (Ribosomal protein L2 family)
- AT3G01740 (Mitochondrial ribosomal protein L37)
- AT3G13882 (Ribosomal protein L34)
- AT4G01310 (Ribosomal L5P family protein)
- AT4G05400 (copper ion binding protein)
- AT4G09012 (Mitochondrial ribosomal protein L27)
- AT4G21140 (copper ion-binding protein)
- AT4G21460 (Ribosomal protein S24/S35)
- AT5G14290 (Mitochondrial ribosomal protein L37)
- AT5G39800 (Mitochondrial ribosomal protein L27)
- AT5G40080 (Mitochondrial ribosomal protein L27)
- AT5G46160 (Ribosomal protein L14p/L23e family protein)
- EMB3113 (Ribosomal protein S5 family protein)
- HLL (Ribosomal protein L14p/L23e family protein)
- NFD1 (Ribosomal protein L21)
- PRPL35 (Ribosomal protein L35)
- rpl16 (ribosomal protein L16)
- rpl2 (ribosomal protein L2)
- RPL3P (ribosomal protein L3 plastid)
- RPS10 (ribosomal protein S10)
- rps18 (ribosomal protein S18)
- RPS19 (ribosomal protein S19)
- rps19
- RPS2
- rps2 (ribosomal protein S2)

Identifier: GO:0005761
Parent terms: is a organellar ribosome; part of mitochondrial matrix
Child terms with annotated genes: mitochondrial large ribosomal subunit (21); mitochondrial small ribosomal subunit (10)
